Disease: age related macular degeneration 12
Species: Rattus norvegicus
Database: Alliance of Genome Resources disease annotations
Description: An age related macular degeneration conferred by mutation in the CX3CR1 gene on chromosome 3p22.
Identifier: DOID:0110024
Synonyms: ARMD12
Parent terms: is a age related macular degeneration
Evidence codes: IEA electronic annotation

Associated genes (1):
- Cx3cr1 (C-X3-C motif chemokine receptor 1): implicated via orthology, IEA based on CX3CR1 (Hsa), Cx3cr1 (Mmu)
